# focal nonepidermolytic palmoplantar keratoderma 1

Organism: Rattus norvegicus
Source: Rat Genome Database disease ontology annotations
Evidence codes: ISO sequence orthology

A focal nonepidermolytic palmoplantar keratoderma that has material basis in heterozygous mutation in the KRT16 gene on chromosome 17q21.2.

Genes annotated directly (1):
- Krt16 (keratin 16): ISO from OMIM; ISO from ClinVar PMID:22336941

Identifier: DOID:0111709
Synonyms: FNEPPK1; PPKFNE
Parent terms: is a autosomal dominant disease; is a focal nonepidermolytic palmoplantar keratoderma
